Organism: Homo sapiens
Source: miEAA, miRPathDB GO Biological process mature

microRNAs (11):
- hsa-miR-200c-3p
- hsa-miR-126-3p
- hsa-miR-128-2-5p
- hsa-miR-128-1-5p
- hsa-miR-203a-3p
- hsa-miR-302b-5p
- hsa-miR-296-5p
- hsa-miR-429
- hsa-miR-101-3p
- hsa-miR-138-5p
- hsa-miR-302d-5p

microRNA set: lymph vessel development
